# multiple chemical sensitivity

Organism: Homo sapiens
Source: Harmonizome dataset DISEASES Text-mining Gene-Disease Association Evidence Scores
Set type: disease
Association: gene-disease associations from automated text-mining of biomedical literature
Measurement: association by text-mining

A syndrome that is an adverse physical reaction to low levels of many common chemicals. (Human Disease Ontology, DOID_4661)

Genes (50):
- LCMT2 (leucine carboxyl methyltransferase 2)
- USP4 (ubiquitin specific peptidase 4)
- PON2 (paraoxonase 2)
- CYP2D7 (cytochrome P450 family 2 subfamily D member 7 (gene/pseudogene))
- CYP2D6 (cytochrome P450 family 2 subfamily D member 6 (gene/pseudogene))
- TAC1 (tachykinin precursor 1)
- PON1 (paraoxonase 1)
- GSTT1 (glutathione S-transferase theta 1)
- GSTT4 (glutathione S-transferase theta 4)
- NTF3 (neurotrophin 3)
- GSTM2 (glutathione S-transferase mu 2)
- ALDH2 (aldehyde dehydrogenase 2 family member)
- CYP2C9 (cytochrome P450 family 2 subfamily C member 9)
- CPOX (coproporphyrinogen oxidase)
- CYP2C19 (cytochrome P450 family 2 subfamily C member 19)
- GSTM1 (glutathione S-transferase mu 1)
- B3GAT2 (beta-1,3-glucuronyltransferase 2)
- NPS (neuropeptide S)
- CAT (catalase)
- GSTA3 (glutathione S-transferase alpha 3)
- GSTA2 (glutathione S-transferase alpha 2)
- GSTA4 (glutathione S-transferase alpha 4)
- GSTA1 (glutathione S-transferase alpha 1)
- UGT1A3 (UDP glucuronosyltransferase family 1 member A3)
- CCKBR (cholecystokinin B receptor)
- ARHGEF1 (Rho guanine nucleotide exchange factor 1)
- PPIG (peptidylprolyl isomerase G)
- CORT (cortistatin)
- POMC (proopiomelanocortin)
- UGT1A10 (UDP glucuronosyltransferase family 1 member A10)
- UGT1A8 (UDP glucuronosyltransferase family 1 member A8)
- UGT1A5 (UDP glucuronosyltransferase family 1 member A5)
- UGT1A4 (UDP glucuronosyltransferase family 1 member A4)
- GSTP1 (glutathione S-transferase pi 1)
- UGT1A7 (UDP glucuronosyltransferase family 1 member A7)
- NAT2 (N-acetyltransferase 2)
- UGT1A9 (UDP glucuronosyltransferase family 1 member A9)
- GCH1 (GTP cyclohydrolase 1)
- SLC35A2 (solute carrier family 35 member A2)
- CRH (corticotropin releasing hormone)
- NGF (nerve growth factor)
- TRPV1 (transient receptor potential cation channel subfamily V member 1)
- MTHFR (methylenetetrahydrofolate reductase)
- IL13 (interleukin 13)
- GPX5 (glutathione peroxidase 5)
- GPX4 (glutathione peroxidase 4)
- SLC6A4 (solute carrier family 6 member 4)
- GPX1 (glutathione peroxidase 1)
- UGT1A1 (UDP glucuronosyltransferase family 1 member A1)
- AHR (aryl hydrocarbon receptor)
